# ventral prostate gland

Organism: Mus musculus
Source: Alliance of Genome Resources curated wild-type expression
Aspect: anatomical structure

The ventral prostate gland (vprgl) (TS:28-28). Prostate glands are subdivided into four bilaterally symmetrical regions (known as lobes in the human); anterior, dorsal, lateral and ventral prostate gland. The regions have different morphology and gene expression profiles which are specified during development via both common and region-specific genetic pathways. The 3D anatomy of the prostate gland is extremely complex.

Genes expressed here (55):
- Cdh1 (cadherin 1): (TS28, RNA in situ)
- Plac8 (placenta-specific 8): (TS28, RT-PCR) PMID:14659016
- Cxadr (coxsackie virus and adenovirus receptor): (TS28, RT-PCR) PMID:21269662
- Wif1 (Wnt inhibitory factor 1): (TS28, RNA in situ)
- Rnase1 (ribonuclease, RNase A family, 1 (pancreatic)): (TS28, RT-PCR) PMID:14659016
- Wnt2 (WNT family member 2): (TS28, RNA in situ)
- Lrp5 (low density lipoprotein receptor-related protein 5): (TS28, RNA in situ)
- Sprr1a (small proline-rich protein 1A): (TS28, RNA in situ)
- Wnt9a (WNT family member 9A): (TS28, RNA in situ)
- Rspo1 (R-spondin 1): (TS28, RNA in situ)
- Defb50 (defensin beta 50): (TS28, northern) PMID:14659016; (TS28, RT-PCR) PMID:14659016
- Wnt4 (WNT family member 4): (TS28, RNA in situ)
- Ramp2 (receptor (calcitonin) activity modifying protein 2): (TS28, RT-PCR) PMID:14659016
- Spink1 (serine peptidase inhibitor, Kazal type 1): (TS28, RT-PCR) PMID:14659016
- Rspo3 (R-spondin 3): (TS28, RNA in situ)
- Wnt10b (WNT family member 10B): (TS28, RNA in situ)
- Wnt2b (wingless-type MMTV integration siteWNT): (TS28, RNA in situ)
- Dcn (decorin): (TS28, immunohistochemistry) PMID:29368411; (TS28, RT-PCR) PMID:29368411
- Kdm1a (lysine (K)-specific demethylase 1A): (TS28, RNA in situ)
- Lef1 (lymphoid enhancer binding factor 1): (TS28, RNA in situ)
- Myc (Myc proto-oncogene, bHLH transcription factor): (TS28, northern) PMID:8119140
- Tmprss2 (transmembrane protease, serine 2): (TS28, RT-PCR) PMID:16428450
- Hoxa13 (homeobox A13): (TS28, RT-PCR) PMID:10210434
- Dnmt1 (DNA methyltransferase 1): (TS28, RNA in situ)
- Wnt10a (WNT family member 10A): (TS28, RNA in situ)
- Wnt5a (WNT family member 5A): (TS28, RNA in situ)
- Rspo4 (R-spondin 4): (TS28, RNA in situ)
- Ar (androgen receptor): (TS28, northern) PMID:8119140
- Col1a2 (collagen, type I, alpha 2): (TS28, immunohistochemistry) PMID:29368411
- Axin2 (axin 2): (TS28, RNA in situ)
- Pate14 (prostate and testis expressed 14): (TS28, RT-PCR) PMID:14659016
- Nkx3-1 (NK3 homeobox 1): (TS28, RNA in situ); (TS28, RNase protection) PMID:10215624
- Wnt3a (WNT family member 3A): (TS28, RNA in situ)
- Mapk8 (mitogen-activated protein kinase 8): (TS28, western) PMID:18371946
- Tgfb1 (transforming growth factor, beta 1): (TS28, immunohistochemistry) PMID:8119140; (TS28, northern) PMID:8119140
- Tgm4 (transglutaminase 4 (prostate)): (TS28, RT-PCR) PMID:18371946
- Msmb (beta-microseminoprotein): (TS28, RT-PCR) PMID:18371946
- Dnmt3b (DNA methyltransferase 3B): (TS28, RNA in situ)
- Dnmt3a (DNA methyltransferase 3A): (TS28, RNA in situ)
- Cd24a (CD24a antigen): (TS28, RNA in situ)
- Igfbp6 (insulin-like growth factor binding protein 6): (TS28, immunohistochemistry) PMID:15906375; (TS28, RT-PCR) PMID:15906375
- Col1a1 (collagen, type I, alpha 1): (TS28, immunohistochemistry) PMID:29368411
- Wnt5b (WNT family member 5B): (TS28, RNA in situ)
- Erg (ETS transcription factor): (TS28, immunohistochemistry) PMID:21060730
- Sbp (spermine binding protein): (TS28, RT-PCR) PMID:14659016; (TS28, RT-PCR) PMID:18371946
- Mki67 (antigen identified by monoclonal antibody Ki 67): (TS28, immunohistochemistry) PMID:21624358
- Plat (plasminogen activator, tissue): (TS28, northern) PMID:8119140
- Plau (plasminogen activator, urokinase): (TS28, northern) PMID:8119140
- Srd5a2 (steroid 5 alpha-reductase 2): (TS28, RNA in situ)
- 9530002B09Rik (RIKEN cDNA 9530002B09 gene): (TS28, RT-PCR) PMID:14659016
- Pbsn (probasin): (TS28, RT-PCR) PMID:14659016
- Tgfb2 (transforming growth factor, beta 2): (TS28, northern) PMID:8119140
- Wnt16 (WNT family member 16): (TS28, RNA in situ)
- Wnt6 (WNT family member 6): (TS28, RNA in situ)
- Sfrp1 (secreted frizzled-related protein 1): (TS28, western) PMID:18371946

Further genes annotated to more specific terms (7):
Acta2 Krt14 Krt8 Lmo4 Notch1 Trp63 Tspo

Identifier: EMAPA:29836
Parent terms: is a prostate gland lobe; part of prostate gland
Child terms with annotated genes: ventral prostatic epithelium (28); ventral prostatic interstitium (15)
